Organism: Homo sapiens
Source: KEA3, ARCHS4.coexp library
Content: genes co-expressed with the kinase across public RNA-seq samples

Co-expressed genes (300):
AAMDC, ABCA9, ACBD7, ACOT11, ADAMTS7P4, ADAMTSL3, ADGRD2, AFG2A, AKR1B15, AMD1P4, ANKS4B, AP4S1, ASB18, ASPA, ATP10B, ATP1A4, ATP6AP1L, B3GALT5, BCAR1P1, BCAR1P2, BCAS4, BCL2L14, BCL2L15, BEAN1, BNIP3P28,
BNIP3P37, BTNL3, BTNL8, C5AR2, CA5A, CASP16P, CATIP, CATSPERG, CCDC122, CCDC125, CCDC169, CCDC30, CCDC38, CCL28, CDH17, CDHR2, CDHR5, CDKL4, CDKL5, CFAP221, CFAP54, CFAP69, CFAP74, CFAP92, CFLAR,
CHP2, CIBAR1P2, CLCA1, CLN3, CNKSR3, CNTNAP3P1, COQ4, CYB5R4, CYB5R5, CYP27C1, CYSLTR1, DAPK2, DMC1, DNM1P48, DRC8, DYNAP, EFCAB12, EFCAB3, EI24P3, ENPP3, EPPIN, EYS, F2RL3, FABP2, FAM153CP,
FAM221A, FAM228B, FBXL20, FBXO15, FBXO24, FCAR, FER1L5, FGD5P1, FOXL2NB, FRK, FUT2, FUT6, GABPB2, GADL1, GALR1, GCNT3, GGT6, GK5, GLB1L3, GOLGA8R, GPA33, GRAMD4P3, GSTO2, GTF2IP7, GTF2IRD2,
GUCA2A, GUCA2B, GUCY2C, GYG2P1, HCAR1, HELB, HERC2P5, HERC2P8, HES2, HHLA2, HINFP, HNF4G, HNRNPA1P54, HSD17B2, HTN1, HYKK, IHO1, IL12RB1, INGX, INO80C, IZUMO2, KCNE3, KCNG4, KCNJ11, KCTD19,
KIF18B, KIF6, KIR3DX1, KNTC1, KRT18P55, KRT20, LGALS4, LGSN, LHFPL5, LILRA5, LINC02210, LRRC19, LRRC36, LRRC57, LYPD8, MANSC1, MARVELD3, MCF2L2, MED15P3, MEFV, MEP1A, MEP1B, MGAM, MGAT4C, MMP26,
MOGAT2, MOGAT3, MORN3, MPV17L, MRPS17P1, MS4A10, MS4A12, MTND6P6, MYCBPAP, MYO1A, NAT16, NCMAP, NHERF4, NIBAN3, NLRP12, NMNAT1, NOX3, NPFFR1, NPM1P43, NUGGC, NXNL2, NXPE1, NXPE4, OLA1P2, OLA1P3,
OPA3, OPHN1, OPRD1, OR6R2P, OR7D2, ORC6, P2RX5-TAX1BP3, PBLD, PCDHA4, PCDHGA6, PDCD6IPP2, PHGR1, PKD1L2, PKHD1L1, POLN, POM121L3P, PPIAP3, PPP5D1P, PRR19, PRSS27, PSPN, PTK6, RBM22P2, REXO1L8P, RHBG,
RILPL1, RNF125, RPAP2, RPS27P23, RPS6KA5, RSPH3, SACK1F, SBF2, SCIN, SH2D3A, SHC1P2, SI, SLC14A2, SLC15A1, SLC24A4, SLC26A3, SLC26A8, SLC28A2, SLC35A3, SLC35E3, SLC35G4, SLC36A2, SLC51A, SLC52A1, SLC7A9,
SLFN12L, SMIM31, SMYD4, SPACA6, SPATA6L, SPIRE2, SPRYD4, SPTLC3, SRGAP1, STK33P1, SULT1B1, TAF3, TAF8, TBCAP2, TCEANC2, TCF23, TLCD2, TMA16P2, TMEM154, TMEM212, TMEM213, TMEM236, TMEM266, TMEM45B, TMEM78,
TMIGD1, TOGARAM2, TPH2, TPRX1P1, TPTE2P2, TRABD2A, TRIM73, TRPM4, TSLIG3C, TSPAN10, TTC22, UBE3A, USHBP1, VNN3P, WDPCP, WFDC1, WTIP, XKR9, ZBTB8A, ZBTB8B, ZCWPW2, ZG16, ZKSCAN3, ZNF101, ZNF20,
ZNF225, ZNF383, ZNF396, ZNF397, ZNF445, ZNF471, ZNF490, ZNF506, ZNF554, ZNF556, ZNF587, ZNF652, ZNF665, ZNF674, ZNF684, ZNF70, ZNF713, ZNF716, ZNF726, ZNF766, ZNF774, ZNF793, ZNF8, ZNF843, ZNF99

Kinase: TRPM6 (transient receptor potential cation channel subfamily M member 6)
